Notch receptor processing, ligand-dependent
Bos taurus, Gene Ontology annotations

The proteolytic cleavages to the Notch protein that occur as a result of ligand binding. Ligand binding at the cell surface exposes an otherwise inaccessible cleavage site in the extracellular portion of Notch, which when cleaved releases a membrane-tethered form of the Notch intracellular domain. Subsequent cleavage within the transmembrane domain then leads to the release of the soluble Notch intracellular domain (NICD).

Identifier: GO:0035333
Parent terms: is a membrane protein intracellular domain proteolysis; part of Notch signaling pathway; part of Notch receptor processing
Aspect: biological process
Evidence codes: IEA electronic annotation; ISS sequence or structural similarity

Genes annotated directly (1):
- PSEN2 (presenilin 2): involved in, ISS; IEA
